Relations of Homo sapiens DSEL in curated interaction databases, through Pathway Commons

DSEL interacts with H1-1 (IntAct/BioGRID) [PMID 30021884]; SPP1 (BioGRID) [PMID 22779921]; TGOLN2 (BioGRID) [PMID 35696571]; TRIM67 (BioGRID) [PMID 36215168]; VIRMA (BioGRID) [PMID 29507755].